Relations of Homo sapiens SHISAL2A in curated interaction databases, through Pathway Commons

SHISAL2A interacts with GOLT1B (IntAct/BioGRID) [PMID 32296183]; RIGI (BioGRID) [PMID 32513696]; YIPF2 (IntAct/BioGRID) [PMID 32296183].